Organism: Homo sapiens
Source: Harmonizome dataset HPA Tissue Protein Expression Profiles (part 1 of 2)
Set type: tissue
Association: protein-tissue associations by differential expression of protein across tissues
Measurement: protein expression by immunohistochemistry

High expression (4477):
KCNA5, TFIP11, PAFAH1B2, PKN2, REN, SULT1A1, SULT1A3, ZNF749, MBD1, MTMR14, COX8C, AP1G2, CASP9, MMP25, SIDT2, SLC51A, SLC7A10, KBTBD12, CDK14, PLEK2, UACA, LINC01561, FKBPL, BTBD1, ARHGAP19,
CAPN14, KATNBL1, TRMT1, ZFYVE16, CCDC92, CALM3, CDC20, BMPR1B, CALN1, EXOC3L1, SNRK, GRB14, CHCHD5, KDELR2, RAB6B, SERHL2, TRAF3, TCEANC2, PSME1, USP45, ARHGAP24, SSX2IP, SKIDA1, ADCY8, ITPR3,
ICMT, CHST5, B4GALT4, KLHL22, LOXL3, GEN1, LOC102723962, GCLM, ARHGAP1, TRMT11, SLC25A6, SLC25A5, SLC25A4, XPNPEP1, PTPDC1, OAF, TMUB1, KCNC3, NLRP9, ARID4A, KIF2B, C19orf12, WDR20, NEK10, MDK,
MAP2K2, AP4E1, MGLL, BTG1, TMEM190, C9orf40, ITGBL1, GCHFR, THAP5, CDPF1, ATP6V0A2, DYNLRB1, CISD2, MIA2, ZNF157, THNSL2, VIT, HEBP1, MPZL1, FAT1, LYG1, AFG2B, OR52E2, CNOT9, NUP58,
PLPPR5, FRYL, ZNF276, CHMP4C, ZNF598, CAPN15, CDC34, MOGAT2, FAM151B, TUFT1, ZDHHC20, PHRF1, SYCE3, C19orf47, KRABD1, YIF1B, RPS24, DSCR8, LSM5, HYAL3, SAMD13, MICALL2, BTN3A2, SH2D1B, FBXL14,
FZD10, METRNL, MTR, CDC20B, KLHL20, OR10S1, ZNF10, MMEL1, ODC1, TOR4A, RAB35, SNX11, P2RY1, ENOPH1, QNG1, LPCAT4, SEMA7A, TRPV1, SHPK, TTLL11, PRADC1, PIK3CD-AS1, SLIT3, ADPGK, SALL3,
MIR1915HG, METTL25, SPCS3, FUT6, FUT5, FUT3, MIR3654, MFN2, PANX1, FICD, ATP10B, FABP6, CRIP1, PTPN1, CRTAM, ZNF114, SLC38A2, SLC4A3, HPSE2, THADA, ACBD5, SACK1F, TMEM223, PTCD1, MROH2B,
ATP5MF-PTCD1, PPP1R1C, LRRC8A, ZNF776, PPM1D, TNPO3, TOR1AIP2, DAP3, CFAP251, VSTM2A, TMEM201, ADA, CDH8, STK26, ERGIC2, PDP1, MRNIP, VMA21, BCL2L10, PDE6D, SLC10A2, C1QTNF4, GALNT14, MGAT4A, HYKK,
ELOVL7, ETAA1, PPM1A, RPUSD2, RNF157, COMMD9, QARS, XPOT, FAS, ZNF704, ARL15, MEIG1, PDZK1, OAT, CBX7, BTN2A2, LINC02897, UMPS, KICS2, KLHL3, RMI1, OIT3, IGDCC3, NR1H4, DDHD2,
IFIH1, ZFAND4, SLC4A11, DMXL1, FGF19, LRRC66, BRD10, OR8U3, CYP2U1, USPL1, BMS1, TRIB3, NRXN3, GBP7, ITLN2, OR51G1, MIGA2, FER1L6, C1orf220, SMIM24, COPS9, GATAD1, CTDSP2, PDF, CA13,
ZNF548, HEATR5B, RAB10, MRPS24, ELOF1, UBE4A, NOX1, MAMDC4, PLAU, BCL2L15, COPE, GRP, NDEL1, TMEM131, GNG12, DEGS2, GIP, NTS, JPT2, FRMD6, HSD3B7, PAX9, TMPRSS11F, PUM1, FASLG,
SLC2A6, ME1, CRK, PLP2, PIGA, SPATC1, VPS36, KCNS3, LOC102723650, SLC6A5, LCMT2, RNFT2, PRSS27, UBE2G2, FRY, MICU2, PLPP6, RASD1, DDC, MARK4, CCDC185, ALG12, COG8, PRRG4, GUCY1B1,
PYROXD1, NFATC3, IFT74, IFTAP, C9orf72, OGFOD3, HECA, PRMT2IP, GPRC5B, DPY19L1, DEFB135, CHCHD10, EFHD2, SPSB2, KRABD3, S100G, PITHD1, LOXL1, MUC17, RAB20, NDP, COQ5, MAS1, GNA15, MAP2K6,
SCARA3, TGFB3, IGSF22, ZNF471, HDHD2, SPRY4, RALBP1, MARCHF7, GNE, YLPM1, TFAP4, AWAT2, CIMAP3, MND1, CYB5R5, LAMB4, SCRG1, FLVCR1, CD109, ZNF329, PFKFB2, EIPR1, DUXA, PLAGL2, KATNA1,
OR10Z1, P2RY10, NMB, PTPN4, NOG, ZNF181, NAALADL1, ITIH2, RSPO4, C2orf68, MEP1B, C8orf44-SGK3, SGK3, FABP2, PPP2R5D, ZNF831, ZNF696, RBP2, NLRP6, SI, SCT, TMEM91, LOC100507855, PEX6, SLC4A7,
NAT2, S1PR2, RABL3, CHMP5, IRAK1BP1, QRFP, ZCCHC14, RBFA, LDLR, H2AZ2, EPX, GPD1, CORO2A, OTUD6A, EML6, NME4, ARHGEF40, CCZ1, EID1, MIGA1, GCK, DRC3, METTL24, HSD17B2, ACOX1,
ABHD4, NPDC1, CDH10, TERF2IP, CCSER1, SLC10A7, ARG2, CEP295, MAST3, REG4, SLC6A15, ADIRF, TXNDC12, ZBED3, TRIM10, SP8, ACCSL, ZNF862, NOD2, GLB1L2, MS4A7, MET, AKR1A1, ZAR1L, SPIC,
OTOL1, PARP11, NDUFB9, CYB5R4, P2RY14, LPAR5, TNIP2, LOC102723826, TEF, CCDC136, POMZP3, HSD17B11, DENND2D, USH1C, ITPRID1, KERA, FAM3B, ALPI, LOC100506713, IL20, TBX22, ENPEP, B3GALT5-AS1, PLA2G4A, FMO2,
TEDC1, PTPN18, MRPL51, TNIK, LAMA4, ADGRB1, HCN3, NOL10, RBMS1, OR4M1, MPST, WDR49, GOLGA8S, GOLGA8K, PTPN3, IL37, SURF1, KIAA0319, RPL7, TEN1, CD300LD, CCDC32, COL8A1, ZNF347, DEFB112,
CASK, FRMPD1, TCHP, COXFA4L3, DEFA5, SLC7A9, ZSWIM3, DESI2, GIPC1, MRPL11, KRTAP21-3, XKR4, DUSP23, EFCAB9, SNX6, OR6K3, RACK1, TPH1, SMC3, ICE2, FUT8, ZCCHC4, SLC29A1, AADAT, HGF,
RPS10, AP1AR, PHTF2, KIF1B, TLR5, B3GNT3, C15orf62, HSD17B7, LUZP2, ACER2, TMEM62, PPP1R12A, VAMP1, PTPRM, IGFL1, BLOC1S2, HRH2, REG3G, REG3A, CYP3A4, HAPLN4, MOGAT3, PTCD2, TESPA1, COL6A6,
FLRT3, CALY, PRP4K, CIMIP6, ZNF319, SETD3, KCNA2, MAN2A2, CES3, REG1B, GPR12, ADAM22, TMEM185B, NMI, LRRTM3, TRAPPC6A, DSPP, FASTKD3, BCO2, CEP152, MINAR2, ELL, RANBP1, RNASE10, RPS10-NUDT3,
STAT4, HADHA, ZNF124, TMSB15B, PPIL3, DTWD1, OSER1, DZANK1, OR8S1, LOC100996542, AADACL4, BTNL8, LGALS3, KPNA1, SLC25A52, SLC25A51, REG1A, AEN, ZNF43, GUCA2A, ZNF571, MRM2, SFTA3, C20orf96, CCNJL,
ALDOB, OTC, CDCA3, GABARAPL2, PDLIM4, MCEE, PRAP1, CATSPER4, INSYN2A, CFAP46, APOA4, DDX31, TMEM74B, ABHD12, RAB18, PGAP6, SCO2, FATE1, ZNF304, ACAP3, LIAS, TCN1, PRR5, ISCA1, OPA1,
ASIC4, MLKL, SLITRK2, TAOK2, RTN4R, TBX10, GOLGA2, KCNT1, B4GALT7, CNGB1, TK2, MLIP, C1QTNF12, ZNF641, OR52N1, LMO4, TEAD3, CDKAL1, PAQR7, MAP3K20, REEP6, SAR1B, MMRN2, DNAJC11, WASF1,
DAZ3, DAZ4, TREH, TCTN3, KLHL21, CORO7-PAM16, CORO7, GTPBP2, PLSCR2, UGT1A6, CHMP4B, IGSF9B, DHX58, VLDLR, B3GNT2, GLCE, GPT2, PDCD2L, TLCD1, C5orf34, DAB1, ZNF490, WNT16, IL36B, GBP4,
BAIAP2L2, KRTAP22-1, SPATA24, TBC1D32, DPEP1, TMEM225, AVIL, CAPZA3, SLC28A1, CRMP1, LINC01118, C8orf88, SPAM1, EME2, LMOD3, LOC100128374, ALPG, LOC101929829, SH3BP5L, COL5A3, CEP55, SLC35F5, RSPH6A, ZNF587B, RAB1A,
ZNF418, ZNF552, ZNF814, ZNF587, HTR1B, PEPD, SMPD3, ZFP36L2, TCP11X2, HMHB1, APOB, TCP11, ZNF395, PLCXD3, IGF2BP3, UTS2, MSANTD1, OR4C16, TEX10, DRD2, SLC28A2, PROSER1, AP1S2, CPNE3, NPB,
ERCC6L2, RBM45, XPNPEP2, LEPROTL1, SRPRA, OR2T10, EOLA1, EOLA2, CCDC144A, RPP38-DT, CLEC2A, MARK2, ZNF334, LYRM2, TARBP1, CHAT, EYA3, FBXL7, RSAD1, PNOC, ALKAL2, GNAS, HHIPL2, CHMP1B, FERMT2,
ZNF219, SMIM20, ARL4D, SETD6, EXOC6, FAM110A, RPS6KA1, EFNA4, DUSP11, RPTOR, PLEKHG7, TRIM65, STXBP6, PLEKHA1, APOLD1, CCDC102B, GRID2, MGAM, PLA2G4F, FRMPD2, GPBP1L1, KCNMB3, QSOX1, ZNF563, VGLL1,
PEX5L, ACO1, ESPN, PLA1A, TAFAZZIN, TRAM1, SLC4A2, EPHB2, ATP6AP1L, TRPM4, TICAM1, LYPD2, HTR1A, TSPAN8, VPS26B, DUSP28, OR52D1, GOLGA3, ZC3H3, MC4R, DCTN5, MMS19, UBFD1, SSTR1, ENY2,
BMPER, NEK6, CABLES2, CFAP92, SLC2A2, EIF1AD, MVP, ZNF789, ITLN1, ZNF606, FAM111B, ATAD2, MAN2A1, EARS2, SLC25A45, HTR4, SETX, OSGEP, TEX11, MARK3, LETM1, THEM4, BRPF3, UAP1, GAK,
NUDT4, NICOL1, ARHGEF4, RPS3, FBXO38, DNAAF9, SLC13A2, ZNF45, ALG3, MSL1, SELENOS, SLC47A1, FNIP2, OSBPL5, FERMT1, ASB6, QTGAL, KHDC1, TBC1D22B, MRGPRX2, NIFK, FSIP1, KRAS, P2RX4, RAB11FIP2,
ASCC1, ZSWIM1, ATP5F1E, MRPL9, FDX2, LMO7DN, SLC9A4, TMC5, LILRA4, RTL5, PPP1R37, IRX3, RGS21, ADAD2, ARHGAP39, GSDME, CCND1, ZNF771, KRABD2, TMED6, NAT16, MTRF1L, GPR45, CYBRD1, FLJ22184,
PYY, CLCA1, GPA33, PLCB3, GFRAL, IDE, HAPLN3, CASP6, SLC25A13, TAGLN3, PCYT2, RAB34, STYK1, MTM1, HAUS4, ZNF736, TSC2, PSMB11, C9orf163, ALMS1, DGAT1, SDC4, ITGAD, QTMAN, FOXRED1,
CLN5, RLIG1, PDE4DIP, PARP12, PEX3, CENPH, C22orf15, CLCN7, MT-ND4, FEZ1, PPFIA2, GPR4, CDH18, ZNF565, GCOM1, MYZAP, ABHD8, ZNF408, SOFU1, RABEP2, PDSS1, CD40LG, ZBTB40, PXDNL, FNDC3A,
ZNF568, ZNF264, OSTF1, TYSND1, RHOT2, OR10V1, TMEM207, COMTD1, OLFM1, PRSS48, SLC25A29, TOX, HNF1A, PRM3, BMP4, SLF1, CAPN7, PCF11, RASL10A, TKFC, POPDC3, VSTM2L, ACBD7, SMAD4, KCNK10,
SPRY3, MRPL57, CKMT1A, CKMT1B, CMBL, C5orf63, MEGF11, ZP3, ARFGAP3, CARHSP1, HS3ST2, ZNF774, KLHL24, OR2AT4, ZNF652, RPS29, C10orf67, CRISP3, NDUFAF6, LPIN2, HPS1, WDR6, ALKBH8, MED16, ENTHD1,
CEP164, MFSD11, WDR18, ZNF140, CCNP, ZNF326, GPC2, KREMEN1, TRAM1L1, STC2, PCDHGB3, RBM15, ERBIN, HDHD3, TUBGCP4, UGT2B17, UGT2B11, UGT2B15, UGT2A3, UGT2A2, UGT2B28, LOC101929773, UGT2B7, ZZEF1, EPHA10,
SIGLEC14, PPIH, ARL17B, ARL17A, PRR23E, ANKRD29, ADD1, PKD2L1, TRIM64C, TRIM64B, PUF60, ZNF511, ADAMTS6, OCIAD2, HMCN1, RUFY1, GSTM5, CNNM4, MYO7A, CNTN6, ARL6IP1, MYO7B, VTI1A, KLF6, KCNH2,
NOXA1, PEDS1, NANOGNB, MPLKIP, AHSP, EMC10, ZNF547, GBP1, KAT14, ZC3HAV1L, PPP1R15A, CTCFL, IST1, PHYHD1, MRPS2, HOXC11, GARRE1, NAP1L3, ATG2B, PARS2, CPNE7, GOLGA1, ARFGAP1, SLIT2, KCTD9,
KDELR3, CEACAM16, ATAT1, ZNF281, RNASEK, TNS3, SLC5A1, COQ10B, DCSTAMP, NLRC4, BMP1, SSX2, DHDH, OPALIN, CCDC107, EPN2, CDO1, NTN4, GAGE12C, GAGE13, GAGE10, GAGE7, GAGE12H, GAGE12I, GAGE12B,
GAGE12G, GAGE2E, AKR1B10, CDC42EP5, TOMM5, PJVK, CYP2C9, DUSP19, SULT1A2, FAM185A, ZBED2, UNC5D, HABP2, ZNF648, POLE3, MID2, LBP, DLL4, VAX1, GALNT6, SLC9A3, LIPA, HOXD12, ARMC6, PBLD,
ZFHX2, LRRC14, TP53INP2, ZNF214, RBKS, SHISAL2B, PKLR, ZP2, R3HCC1, MTARC1, CALCR, PTAFR, HTR1E, MEP1A, FSCB, PAGE4, NPTN, CFAP58, LBX2, NEU2, OLFM2, UBE2J2, OR4B1, MTCL2, XAF1,
UGT3A1, SLC2A5, AKR1C1, ZNF358, BPIFB3, NOTCH3, GPC3, PTGES2, ACBD3, WFIKKN1, CSPG4, NAPRT, ZNF391, ZNF564, SLC67A2, DCTD, BORCS5, CCN2, TOMM20L, MPEG1, NEK1, S100PBP, THUMPD3, LRFN1, NKX2-3,
PRRT4, MNAT1, ADGRB3, MYOC, BAALC, ZNF385D, SHROOM4, PANK1, PANK3, ERAP1, FAR1, MCUR1, NPY5R, SDF4, FAM168B, CRYBG2, BBLN, NCAM2, SULT1E1, SNAPIN, ZW10, PCSK2, KCNAB2, HTATIP2, FBN3,
ITGB4, TRIAP1, STRN, HMCN2, PIN4, TAPBPL, FAR2, BCO1, FIBIN, CA9, ARL16, BZW2, DCUN1D1, CCDC71, DYRK4, XPO5, ARMC1, ETFDH, FABP1, TMCO4, RERGL, KIAA0319L, MAL2, POGLUT2, SLC12A8,
SUGT1, HELZ2, SFXN5, OTX2, PDLIM2, DZIP1, DNAJC16, SEMA4B, EMILIN3, AIRE, GRPEL2, ITCH, AMFR, GCNT1, USP24, F11R, ARHGEF26, ZNF682, LOC93432, MRC2, PAPOLB, RESP18, GTF3C2, C17orf67, TMTC3,
WNT2, HOOK2, GMCL1, FAM169BP, KLHL30, AOAH, TMEM87B, RREB1, SLC35E1, KCNK16, IYD, OR2V2, OR2V1, ARHGAP42, ATP6V1E2, CDH17, LOC100507353, PCBP2, KITLG, MINPP1, ZNF644, EIF2AK3, RABGGTB, PGBD3, ERCC6-PGBD3,
RNF128, BMAL2, PIGM, SCLT1, RIPK1, CNOT1, PCED1A, EHBP1L1, GSDMB, RPS6KA6, RRP15, TMF1, SPRY2, COL9A2, DMBT1, CX3CL1, RHOBTB2, MAPKAPK2, MLC1, PSMB10, POFUT1, ABHD16A, DNASE1L2, DYNC2I2, LOC401589,
FAM219B, AZI2, TRIM47, WDR24, CHST3, MINK1, ARHGDIG, SANBR, ANKRD27, TMEM94, C9orf57, SPATA31E1, ANKRD53, NLRP12, SIMC1, SCARF2, PCDH7, TRIT1, VBP1, MT1E, TEC, MCMDC2, HMOX1, RFC2, EEIG2,
CHRM4, TPRA1, TRIM41, AMTN, AZIN1, TMEM253, CLASP1, TTC3, TDRD12, DUSP29, FANCB, CENATAC, TMEM151A, HIVEP1, CCDC170, SFRP1, SUCO, SOBP, LOC100996342, ABHD18, PLEKHS1, NPNT, ADGRG1, FIRRM, CPT1A,
SLC23A1, LYPLA1, TRIML2, LONRF3, PTP4A1, PTP4A3, NAA25, ATP12A, GUCD1, DLX1, SELENOV, ASB12, MTMR8, SLC15A5, ATP8B2, ARID5B, BCAR1, LGALS4, CTHRC1, RHBDF2, C11ORF48, SLC7A1, TAPT1, ZNF671, FCHO2,
B3GALNT2, ODAD2, GLMN, NECTIN1, ATP8A1, MYO1B, ACAA2, DNASE1, BSPH1, LTK, CEP295NL, SLC2A11, SLC38A9, PPCDC, SYNDIG1L, CDK17, BCKDK, IL5, API5, RNF112, PACC1, GPR22, CREB3L3, LRRC4B, CRYL1,
PCSK6, TASOR, UGT2A1, EEIG1, CNTN1, GRN, ZBTB34, CYP4F2, B3GNT8, IQGAP2, GNG13, NASP, JADE2, SEC22C, C20orf144, VNN3P, SLC39A4, MEGF6, RAB39B, SHE, VIL1, FYTTD1, F7, CLXN, ZNF541,
PLPP2, SST, FOXP2, ETFA, FMR1, LOC151760, RIT1, DHRS12, YBEY, MRPS5, VEGFD, PIGZ, ZFYVE26, PSD, TRIM42, EPHB4, NCKAP1, CNPY3, MLPH, METTL15, UNC45A, NKAIN4, ZKSCAN3, ZKSCAN4, CEPT1,
CNTNAP2, NLE1, LRRK1, EPHA8, INPP5K, CRKL, MRPL13, STOML3, SPG21, GRAPL, LOC102723473, TMEM154, OXCT2, FNDC8, MKKS, MTTP, ANXA4, TARM1, CYP4V2, SKIC3, NALF1, ADAM30, GNAQ, MED9, RPS11,
MARCHF8, RPL17, POC1A, FKTN, SGCD, SRBD1, MAGEB16, CASP4, KLF7, LPAR6, ADRA1D, CDCA5, ZNF285, PYROXD2, TPGS2, NAAA, KRT20, TBX15, FILIP1L, ADA2, ZC3H12D, ZNF576, VPS37D, NEUROD4, COL27A1,
MRPS18C, NAA16, BIVM-ERCC5, MYORG, RGL4, AGXT2, FOXK2, KLHL35, PPIC, MGST2, CCDC18, MED11, COCH, PP12613, RHBDL2, PDC, LINC03040, RAB15, TSKS, CDKL1, ATG3, FA2H, SYCE1L, RNF186, FBXO31,
ERCC5, HBEGF, DLC1, BRI3, OR6B1, VANGL1, SLC46A2, MISP, NPAP1, GPC1, PDIA5, PLEKHG6, NDUFAF8, TMEM203, SLCO1A2, NAF1, SPATA2, FBXL13, SLC4A4, GLP2R, CYP4F22, CYP4F12, CYP4F11, CYP4F3, FAM81B,
GALC, GPN3, NRN1L, RNF187, AIFM2, CCBE1, PDIA6, FUCA2, TNMD, CFAP69, IL15RA, SPATA13, UNC93B1, TREML2, ENTPD2, COQ6, RBPMS2, SCARA5, LAMC3, WNT9A, ACBD4, LYG2, FBXO47, GRM3, OR2A42,
OR2A25, OR2A1, OR2A4, PCK1, SCGN, NUDCD2, ZNRF3, COL2A1, TXNRD3, SULT1B1, RNF166, ACE2, DDX28, TMPPE, TNFAIP1, DGUOK, CD248, KCNS2, PMPCB, SPATA12, USP43, ZNF462, TMT1B, HPCAL1, NCALD,
KCNQ1, LRRC27, CSNK1G1, CDC14B, LRRC42, ECE2, DACH2, ZNF444, CDHR5, LRRC32, ZDHHC2, USP6, ZNF92, ZNF680, LY6G6C, TSPAN7, BLOC1S1, CLIC1, RAD51AP1, RASA4, RASA4B, CPNE4, CEP63, FGD4, SLC22A12,
NDUFS3, SYCE1, SKA1, NOTCH1, MOK, RRP8, DEFB107A, AP4B1, MAFG, METTL21A, MEAK7, SHOC1, SLC44A5, PRORP, DUSP15, NETO2, COX4I1, MYT1L, NDUFC1, SHROOM2, ST6GALNAC4, GLT1D1, HNRNPR, C16orf95, PRSS12,
ST7L, OTOR, ARPIN, EIF4E3, SDR16C5, TP53I11, SLC28A3, BCL2L14, SHISA7, CHCHD1, HMOX2, TMPRSS11D, CMTM1, CYFIP2, ZNF620, AGR3, SNX24, WNT2B, AGMAT, LRTM1, RTN4IP1, LOC285095, FSD2, GPR15LG, RAD51AP2,
SLC67A1-AS, SLC44A2, CLEC2D, APCDD1, KIF20B, MROH1, CCDC66, NPY4R, DEFB127, FAT3, ACSS1, EMC6, SPMIP3, IL23A, PCNX3, WNK3, YEATS2, ZC3H12B, KLF16, MED31, GORASP1, LOC388210, AKAP19, RBBP9, KIF19,
IFI6, TNFRSF13B, ACE, ATL2, CNEP1R1, HYDIN, SPATC1L, WFDC9, WNT8A, DENND4C, ST8SIA2, ENPP7, CDHR2, ARL2, PRSS36, AMIGO3, TSPAN4, DPY19L4, ATG12, HENMT1, SPINK4, FUCA1, C19orf18, DCLK2, ATP5MGL,
ATP5MG, DHTKD1, SLC37A1, ATP7B, GTPBP1, DTHD1, ANXA13, DCAKD, CCN1, EIF2B5, MAGEC3, IQCC, SERPINA1, RAB11FIP4, CALCRL, RRM2, UGT3A2, DCST1, ZNF19, PCSK1N, CPNE5, NDNF, GART, MRPS14, PDXK,
SPATS2, CYP27A1, WDR4, WFDC3, DEFB121, SLC18A2, PCYOX1L, TFF3, TPRKB, CHST2, SLC27A2, MGAT2, KIF6, LRRIQ1, SPC25, SOX6, LOC101930059, MORN5, VRTN, GARNL3, NEBL, DERL1, SLC6A11, AXL, PRPF38A,
GPSM1, LINC02875, PRR22, FADS3, MRPS30, KNSTRN, GINM1, SEL1L3, ABR, CEP85, RSRP1, GRAMD2A, ACADVL, SPHKAP, FZD8, SMC4, SSX7, SSX5, SSX3, SSX1, LOC102724876, LMBRD2, ZNF383, ARHGAP31, SLC37A2,
PSORS1C1, CFAP96, COX16, CLCN2, SLC6A20, HSD17B4, GPD1L, CPSF3, HSD11B2, DENND5A, HMGCS1, SHF, SUSD1, IGFBPL1, SECISBP2, PRSS42P, IL13, DPP4, ARL4C, NAA38, WNK2, DCTN4, ACACB, OTULIN, TPBG,
TNKS, RPL28, SLC18A3, NDUFB3, PPP5C, TIMM50, EDAR, ZNF791, EID2, FAM156A, SLC9C1, EMC8, NAIP, DHRS4, SLC11A1, KLB, PTPRQ, CDKN2B, PCK2, GNA14, GNA11, AKIRIN1, MCM2, LY6K, METTL5,
METTL17, FBXW2, TACC3, IGFL3, LGI3, CYP20A1, SSH1, HES6, CD1E, PTPN5, MID1IP1, ANKFY1, RPL23A, OR4K15, SEC22A, SMG1, HADHB, CLDN22, CBLC, PDILT, FOXS1, MRPL32, TTC19, DDRGK1, GAREM1,
EIF4B, EPN3, SNAPC4, NFIL3, SLX1B, ADCY10, CHADL, RASSF9, SAT2, TBR1, PCDH17, MRPS15, OSBPL11, PLA2G6, EFCAB5, GNA13, OR51D1, NHLRC2, NF2, CXCR6, RAPGEFL1, IGBP1, LRRIQ4, BDKRB1, PRSS55,
LASP1, FH, SOWAHA, PLA2G12A, SCAPER, DSC2, FASTKD4, PMFBP1, OR10J3, MUC1, GOLPH3, ZDHHC24, LRRC72, SCN9A, SECTM1, BRINP2, DISC1, ZNF626, PLS1, SSR2, ZNF217, ARRDC3, SWSAP1, RIPPLY1, VCF1,
NDFIP2, ZNF816-ZNF321P, RFESD, TMEM247, CPTP, RPP38, CCKAR, SPRING1, IL6ST, VPS11, UFSP1, MIR1-1HG, GPR32, WIPF3, SNX7, PRELP, SLC30A7, DUOXA2, LRRC26, NIT2, KLF15, H4C3, H4C12, H4C8, PPP1R3D,
MFSD6, SCIN, DCAF8L1, TMEM37, VNN2, ANAPC13, IGSF9, ADGRG7, MBTPS1, MRPL39, SEMA3F, PRMT5, IER3, MAP9, CNST, PFKFB3, MED21, ZNF324B, IL22RA1, SYNGR3, C18orf63, SLC25A38, MALRD1, CCR4, NAPEPLD,
C12orf71, LOC401040, CHRNA10, PRPF40A, EIF3F, HS2ST1, BNIP1, RABIF, STPG4, AMIGO2, CRACD, NSUN3, GOLM1, LRAT, IMMP1LP2, IFT27, KDM5A, MYO18A, ECHDC3, SLC22A14, SUMF2, ARMH1, MAGI3, GHITM, GALK1,
PRKAA1, FBXO10, ZNF100, ZNF431, ZNF430, DHX35, ADRA2C, S1PR5, UNC5C, SPESP1, PLEKHA7, EFNA5, RMC1, RNF10, LRRC38, AGBL1, ATP2A3, CAMK1G, CDK13, PTGIS, ASPM, TRAPPC8, CHRNA1, ASH2L, PIGK,
OSBPL7, PSMA3, BBS12, ZNF484, MIRLET7BHG, ACAP1, LYPD6B, SLC22A11, TMEM92, BANF2, FAM131C, ZBTB42, OPRK1, KCNB1, SYP, CCDC30, RAB3C, PLIN2, NRSN2, FCSK, DMRT3, OR51B5, ARHGEF16, RAB31, ANPEP,
FHIP1A, ACSM2A, ACSM2B, BTN3A1, TNFRSF6B, UBALD1, GPR183, C10orf126, UNKL, CPN2, KLC2, LRRC3, LHFPL5, ALPK1, NAP1L5, TTLL13, GCN1, TFCP2L1, PDZD11, ATXN7L3, STAU2, RALGPS2, UBE2QL1, TSPAN2, MACIR,
CALHM2, EMILIN2, SLX9, MYO16, DLX3, CHST10, SLC5A2, COPB1, LRRC40, ZNF77, C21orf91, PTGES2-DT, GALT, ARMCX6, SDC1, CHGB, PSEN1, EXOSC8, INSYN2B, ACSL6, TAF6, IKZF4, MRPL15, KRIT1, ALAS1,
PLCG1, ZNF438, AS3MT, ARSK, CCNL1, POLR2J2, POLR2J3, POLR2J, AZIN2, TEX15, PDIK1L, IKBIP, STK35, SMDT1, ZKSCAN2, PAQR6, RGS5, TNRC6A, PCDHA4, RNF212, C1orf226, MORC2, KDM1B, EDDM3B, ZNF277,
ODAD3, PRSS45P, MPV17L, PRRC2C, CLIP2, PLA2G2D, SNX27, IL1R2, GLCCI1, USB1, LMNTD2, TLE3, G6PC1, MARF1, ACSM1, EDRF1, SH3GL1, CDR2L, ONECUT1, PSD2, LRFN5, MAD1L1, ST6GALNAC1, KRT222, ADGRL1,
EMID1, SLC68A1, TPH2, HSD17B12, PRELID1, CCND2, IQCJ, ARHGAP11A, ICOSLG, PI4K2B, ZNF417, SPAG5, CEP290, TTC7A, LOC102725513, SNX25, CDKL4, APBA2, UEVLD, MOB3C, MOB3B, MOB3A, ZNF585A, ZNF585B, IP6K1,
FAHD2A, SPATA6L, SPA17, THAP7, TMEM106C, SPEF1, TNFRSF10A, IMPDH2, PPDPF, CKLF-CMTM1, ST6GAL2, RUNDC3B, RASL12, XRRA1, NDUFAF5, MYBL1, LOC102724536, CCDC106, ITIH3, THOP1, DEFB133, OR2B11, KLHL7, RAB19, ATP11C,
ANKRD10, TBC1D7, FBXW5, FOXJ2, UQCC6, HLA-DOB, STRIP2, ZNF891, ZNF581, VPS26A, KRT25, ADGRL2, HAX1, HACD1, FOXA3, NRK, DEFB134, CADM4, PLAAT3, PLAAT2, CDH9, PAPLN, RAP1GAP, GAB4, TMIGD2,
SRRM4, DOK4, APOL1, PLET1, PGF, ELP3, HPS5, CMTM3, NT5DC2, MT1A, TNK2, GLOD5, RETREG2, DPEP2, SLX4IP, TLDC2, PRDX3, IHO1, PAQR9, KCTD19, GATAD2A, PRKD3, KLHL26, VPS35L, ZNF638,
RPLP0, MYH15, MSTO1, GPR176, ARMC9, LRTM2, PHF20L1, KHK, PTPMT1, ZNF622, STEAP2, SPINK9, CBFB, OR8D1, TGIF2LY, SLC24A2, WNT3A, ROPN1, PARM1, DCAF13, CNOT6, PBOV1, GAL, ZNF584, CIMIP4,
SMYD2, NOL8, ABHD11, COQ3, WDR19, EBP, RPN2, CDK2, CCDC172, PUM2, MRPL44, CBR4, LBR, CBLN3, MCCD1, TMEM120B, COA4, TAFA1, SHROOM3, FIBCD1, GCNT4, OR2K2, AKR1B15, SPINK7, ASB5,
AADAC, LNX2, SNX1, OPLAH, NUCB1, SPSB3, MCOLN1, REDIC1, MUC4, FOCAD, FTMT, TMED10, CALML4, DHH, TBC1D15, ATRNL1, IL12RB2, RNF126, CENPT, MS4A18, GRIN2A, HYLS1, CROT, ARMC2, NME6,
BTBD3, IL15, LINC01098, DNAJC21, WFDC8, CHRDL2, RNF144B, AAR2, LYSMD2, OR10X1, RET, SLC22A5, CDK5RAP3, TTC38, SLC3A1, PSTK, TMEM229A, BAAT, C11orf52, PKP3, DHX34, VPS29, JAK2, CHMP2A, KCNN2,
CFAP221, SACM1L, ZNF793, CLBA1, ZER1, TBC1D1, FTH1, HMGCS2, GRHPR, CAPS2, PTGES3L-AARSD1, MYO1E, CHAF1A, KRTAP9-8, KRTAP9-9, KRTAP9-2, KRTAP9-3, KRTAP9-4, KRTAP9-6, KRTAP9-7, CAPN12, ARHGAP32, TAMALIN, VILL, RPS9,
KBTBD7, MTFR1, TMEM156, FAHD1, RBM47, HHLA1, PLXNB1, ST3GAL1, CGREF1, ZNF813, KCNN3, GFM1, CSTPP1, AK2, SLC22A16, CENPV, H1-5, BACH2, PRSS22, NHP2, DISP1, RAP1GAP2, EXD1, RFTN1, ROPN1B,
KCNK17, ZDHHC7, FERD3L, AKR1E2, IFT46, APIP, COL4A2, MARS2, ABHD17B, HNF4A, GNPAT, NNMT, GDI1, MOB1A, MOB1B, TRIM37, RWDD4, CNIH3, OR6P1, DBNDD2, CLEC14A, NUFIP1, RSPH10B, RADIL, PSMB1,
LHFPL1, GRTP1, SLC14A1, SLC7A6OS, LHB, OR10G3, ZNF619, RCHY1, MLXIP, GBGT1, MECR, CHDH, UBALD2, PLSCR5, CCDC15, MDGA2, MCL1, SMCO4, COMMD2, YIPF4, LIX1, CTU1, ZNF697, ACTR3C, FHIP2A

Gene list: small intestine
The part of the intestine that lies between the stomach and colon, consists of duodenum, jejunum, and ileum, secretes digestive enzymes, and is the chief site of the absorption of digested nutrients. The proximal portion of the intestine. (BRENDA Tissue and Enzyme Source Ontology, BTO_0000651)
